Gene set: Bronchomalacia
Species: Homo sapiens
Database: Harmonizome dataset DisGeNET Gene-Disease Associations
Link: https://www.disgenet.org/browser/0/1/0/C0264353
Set type: disease
Association: gene-disease associations curated from genetic association studies
Measurement: genetic association by data aggregation from genome-wide association and other genetic association studies

Genes (10):
FGFR2, ORC4, MYRF, FGFR1, ERF, LTBP4, FLNB, POR, HRAS, ORC6
